Phenotype: abolished histone H3-K4 methylation during vegetative growth
Species: Schizosaccharomyces pombe
Database: PomBase single-locus phenotype annotations
Description: A cellular process phenotype observed in the vegetative growth phase of the life cycle in which methylation of lysine at position 4 of histone H3 does not occur.
Identifier: FYPO:0002917
Synonyms: abolished histone H3 K4 methylation during vegetative growth; abolished histone H3K4me during vegetative growth; abolished histone lysine H3 K4 methylation during vegetative growth; histone H3-K4 methylation abolished during vegetative growth; histone H3-K4 methylation absent during vegetative growth
Parent terms: is a abnormal histone H3-K4 methylation during vegetative growth; is a abolished histone methylation during vegetative growth
Child terms with annotated genes: abolished histone H3-K4 dimethylation during vegetative growth (1); abolished histone H3-K4 trimethylation during vegetative growth (4)

Genes whose perturbation gives this phenotype (8):
- paf1 (RNA polymerase II-associated Paf1 complex protein): paf1delta (deletion, Western blot assay) PMID:24100010
- prf1 (RNA polymerase II-associated Paf1 complex protein): prf1delta (deletion, Western blot assay) PMID:24100010
- rhp6 (ubiquitin-conjugating enzyme E2 2): rhp6delta (deletion, Western blot assay) PMID:24100010
- set1 (histone H3-K4 methyltransferase Set1): set1delta (deletion, microscopy) PMID:12193658; set1delta (deletion, Western blot assay) PMID:12193658; set1delta (deletion, Western blot assay) PMID:25252312; 5 more
- spf1 (Set1C PHD finger subunit Spf1): spf1delta (deletion, Western blot assay) PMID:25356590
- spt6 (transcription elongation factor Spt6): spt6-1 (partial_amino_acid_deletion, Not assayed or wild type, Western blot assay) PMID:24100010
- swd1 (Set1C complex subunit Swd1): swd1delta (deletion, Western blot assay) PMID:25356590
- swd3 (Set1C complex WD repeat protein Swd3): swd3delta (deletion, Western blot assay) PMID:25356590

Further genes annotated to more specific terms (3):
- ash2 (Set1C complex and Lid2 complex subunit Ash2-trithorax family)
- spt5 (DSIF transcription elongation factor complex subunit Spt5)
- swd2 (Set1C complex subunit Swd2.1)
